Organism: Homo sapiens
Source: Enrichr library Azimuth Cell Types 2021
Set type: marker genes of a cell type
Resource: https://azimuth.hubmapconsortium.org/

Genes (10):
NEGR1, NXPH1, ADGRF2P, HGF, SEMA5A, ERBB4, ITGA1, SST, ZNF536, RND3

Set: Sst+ GABAergic Neuron 5 CL0000617
